# ML162 Analog

Organism: Homo sapiens
Source: Probes & Drugs

Targets (11):
- DNAB: biochemical pActivity 5.5
- L3MBTL1 (L3MBTL histone methyl-lysine binding protein 1): biochemical pActivity 4.4
- LMNA (lamin A/C): biochemical pActivity 5.5
- MAPT (microtubule associated protein tau): biochemical pActivity 4.5
- MITF (melanocyte inducing transcription factor): cellular pActivity 5.38
- NCOA1 (nuclear receptor coactivator 1): cellular pActivity 5.16
- NCOA3 (nuclear receptor coactivator 3): cellular pActivity 6.3
- RAD51 (RAD51 recombinase): biochemical pActivity 6.33
- RORC (RAR related orphan receptor C): biochemical pActivity 4.75
- TGR: biochemical pActivity 5.4
- UL48: cellular pActivity 5.33
